# ENPP6

Organism: Homo sapiens
Source: Enrichr library BioPlex 2017
Set type: proteins that physically interact with the named protein or belong to its complex
Resource: http://bioplex.hms.harvard.edu/

Genes (30):
AGTRAP ALG9 BPNT2 CRLF3 DIAPH3 EMC3 GLB1L2 GLMN GNPAT MEX3B MKS1 MT-ND5 NDUFA7 NDUFB3 NDUFB5 NDUFB8 NDUFB9 NUP85 PTPN1 RIPK4 RUNDC1 SACS SCAMP1 SLC26A6 STEAP3
STX7 TEDC1 USP22 VAMP3 ZBTB33
